Lung squamous cell carcinoma
Homo sapiens, miEAA, MNDR precursor

microRNAs (2):
hsa-mir-133a-1, hsa-mir-448
